Organism: Homo sapiens
Source: DSigDB
Evidence: kinase inhibitor profiling, Roche panel

Targets (9):
- ABL1 (ABL proto-oncogene 1, non-receptor tyrosine kinase): Ki 7.94328 nM
- AURKB (aurora kinase B): Ki 2.51189 nM
- CSF1R (colony stimulating factor 1 receptor): Ki 2.51189 nM
- FLT1 (fms related receptor tyrosine kinase 1): Ki 3.16228 nM
- KDR (kinase insert domain receptor): Ki 0.630957 nM
- MAP4K5 (mitogen-activated protein kinase kinase kinase kinase 5): Ki 0.199526 nM
- PDGFRA (platelet derived growth factor receptor alpha): Ki 1.25893 nM
- PDGFRB (platelet derived growth factor receptor beta): Ki 0.316228 nM
- RET (ret proto-oncogene): Ki 1.58489 nM

Compound: Kinome_413
